# ARNTL (basic helix-loop-helix ARNT like 1)

Organism: Homo sapiens
Source: UniBind robust binding sites
Method: ChIP-seq peaks with a well-placed motif match, within 1000 bases of a transcription start site; from most of the collection's experiments

Genes with a site, most supported first (335):
RRAGC, RRAGC-DT, KAT5, CPEB1, CPEB1-AS1, ANKRD12, NDUFV2-AS1, DBP, DFFA, CLCN6, MTHFR, ENSG00000235084, ENSG00000237301, ZBTB40, STMN1, MIR3917, TENT5B, KHDRBS1, AGO1, THRAP3, GNL2, AL513220.1, ATP6V0B, ENSG00000285649, AL353651.1,
SLC16A1, ENSG00000226419, UBAP2L, LTAP1, UBE2Q1, ENSG00000289593, PFDN2, NIT1, PPFIA4, SNRPE, ZNF438, AL359546.1, HNRNPF, ENSG00000230555, MARCHF8, SIRT1, VPS26A, ENSG00000271880, ENSG00000272734, AL136982.7, PPP1R3C, AVPI1, HPS1, HPS1-AS1, ENSG00000289758,
COL17A1, LINC02709, MIR6124, LDHA, COMMD9, CRY2, ARL2, ARL2-SNX15, PC, RAD9A, UNC93B1, ALDH3B1, UVRAG, ENSG00000255507, TBCEL, ITFG2, ITFG2-AS1, ENSG00000258325, AC022509.3, HOXC13, HOXC13-AS, CBX5, HNRNPA1, ENSG00000289154, NAB2,
CDK4, LRIG3, LRIG3-DT, TBC1D15, RNU6-101P, UQCC6, ATXN2, ATXN2-AS, ERP29, TMEM116, PSMD9, ENSG00000256950, AC069503.4, ZNF84, ZNF84-DT, GTF3A, BRCA2, ZAR1L, LAMP1, OSGEP, APEX1, PIP4P1, PNP, GMFB, ATG14,
DGLUCY, BTBD7, UNC79, NOP10, NUTM1, INO80, SERF2, CLN6, ENSG00000260007, NPTN, CLCN7, IFT38, CDIP1, GGA2, SPNS1, ENSG00000261067, MAZ, AC009133.2, ENSG00000280607, HERPUD1, PDP2, ENSG00000260156, DHODH, AC009053.2, PDPR2P,
AC135782.3, CAMKK1, ENSG00000288748, ENSG00000288929, PER1, SNORD118, SNHG29, ENSG00000277108, PLD6, B9D1, AC124066.1, LINC03146, SYNRG, AC243585.2, RPL23, SNORA21, MIEN1, THRA, G6PC3, EFTUD2, DNAAF19, GOSR2, ENSG00000261886, ENSG00000262633, ATP5MC1,
MBTD1, UTP18, BCAS3, DDX5, CEP95, SEC14L1, SNHG20, SCARNA16, MIR6516, TNRC6C, ANAPC11, ALYREF, AC132872.1, LINC01970, MYL12A, AP005329.3, POLI, ENSG00000277324, PTBP1, AC012615.1, ZNF57, CATSPERD, LONP1, KHSRP, ILF3,
ILF3-DT, MVB12A, AC010319.3, ENSG00000289845, WDR62, THAP8, HNRNPL, SNRPA, ACTMAP, HNRNPUL1, TRAPPC6A, BLOC1S3, BAX, ISOC2, PUM2, YPEL5, SOCS5, ENSG00000222005, MDH1, WDPCP, PCBP1, PCBP1-AS1, PCGF1, DDX18, DBI,
C2orf76, ENSG00000254552, ENSG00000213981, SF3B1, FAM117B, CCNYL1, ATIC, NUCLEOLIN, STK35, LINC01730, ENSG00000274949, ESF1, NDUFAF5, DHX35, ENSG00000261431, AL023803.3, STK4, STK4-DT, CEBPB-AS1, RIPOR3-AS1, UCKL1, ENSG00000182912, SNAP29, PI4KA, HMOX1,
TEF, LOC124906209, BHLHE40, BHLHE40-AS1, SGO1, ENSG00000231304, NR1D2, NKIRAS1, LZTFL1, AC099782.2, LINC02009, DUSP7, SLC35A5, ATG3, HSPBAP1, ANAPC13, CEP63, ENSG00000288700, GYG1, SLC33A1, ENSG00000284952, LOC105374174, EIF5A2, AC061708.1, ALG3,
EEF1AKMT4, EEF1AKMT4-ECE2, HES1, ENSG00000289385, DRC9, LMLN, COMMD8, LOC107986277, EIF4E, AC019131.1, MRPL36, ENSG00000248884, FNIP1, ENSG00000273217, ENSG00000279584, RAD50, CDKL3, UBE2B, ENSG00000273345, CAMLG, SLC26A2, SLC36A1, LINC02159, NPM1, TMEM14C,
IER3, SLC35B2, GCLC, ZNF292, LOC124901355, PNISR, ENSG00000228506, PDE7B-AS1, MTHFD1L, DCPH1, RMND1, TFB1M, QKI, ENSG00000270419, GET4, SNX8, AP5Z1, ARL4A, ENSG00000271253, HOXA9, GARS1, ENSG00000196295, MAGI2-AS3, SLC25A13, SERPINE1,
ENSG00000228393, DNAJB9, THAP5, LACTB2, XKR9, ENSG00000285579, ZBTB10, Y_RNA, AP001330.1, ENSG00000253669, ATP6V1C1, AP003550.1, CTHRC1, ENSG00000251003, AC083843.2, ENSG00000289405, NFX1, CCDC107, RMRP, CDK20, ENSG00000289123, MIRLET7A1HG, TRMO, AL499604.1, EPB41L4B,
NUP188, DOLK, RALGDS, AL672277.1, GEMIN8, CLTRN, ENSG00000285602, CA5BP1, CCNB3, RRAGB
